Disease: microcytic anemia
Species: Danio rerio
Database: Alliance of Genome Resources disease annotations
Description: An anemia that is characterized by a low normal mean corpuscular volume (MCV) (less than 80 fL) and is defined by the presence of small, often hypochromic, red blood cells in a peripheral blood smear.
Identifier: DOID:11252
Synonyms: Anemia, Hypochromic Microcytic, with Defect in Iron Metabolism; IRIDA; Iron-Handling Disorder, Hereditary; Iron-Refractory Iron Deficiency Anemia; Pseudo-Iron-Deficiency Anemia; TMPRSS6-RELATED CONDITION
Parent terms: is a anemia
Child terms with annotated genes: hypochromic microcytic anemia (40); thalassemia (63); hemolytic disease of the fetus (5); sideroblastic anemia (13)
Evidence codes: IEA electronic annotation

Associated genes (6):
- dnm3b (dynamin 3b): implicated via orthology, IEA based on VPS1 (Sce)
- mxc (myxovirus (influenza virus) resistance C): implicated via orthology, IEA based on VPS1 (Sce)
- mxa (myxovirus (influenza) resistance A): implicated via orthology, IEA based on VPS1 (Sce)
- dnm2a (dynamin 2a): implicated via orthology, IEA based on Dnm2 (Mmu)
- mxg (myxovirus (influenza virus) resistance G): implicated via orthology, IEA based on VPS1 (Sce)
- dnm2b (dynamin 2b): implicated via orthology, IEA based on Dnm2 (Mmu)

Further genes annotated to more specific terms (98):
abcb7 alas2 apcs apoba apobb.1 apobb.2 apoea apoeb appa appb atp7a atrx bcl11aa bcl11ab bfb c1qa calr calr3a cfb cfbl col1a1a col1a1b crp3 crp4 crp6
crp7 ephb4a ephb4b gata1a gata1b gh1 glrx5 gpx1a gpx1b gsr gstm.1 gstm.2 gstt1a gstt1b hamp hbaa1 hbaa2 hbae1.1 hbae4 hbba1.2 hbba2 hbs1l hp hscb hspa9
igfbp3 il1b il6 ins insb itga2.2 itga2.3 kat5a kat5b klf1 lars2 lbr mb mdfic mhc1uba mhc1uma mhc1zba mhc1zca mhc1zda mhc1zea mhc1zfa mhc1zja mhc2d8.45b1 mhc2dab mhc2dbb
mhc2dcb mhc2dgb piezo1 pon1 ppp1r15a pus1 slc11a2 slc25a38a slc25a38b slc40a1 slc4a1a slc4a1b smtla smtlb tert tfa tfr1a tfr1b tnfa tnfb trnt1 yars2 zgc:194981
